Ganglioside GT1b (d18:1/24:0)
Homo sapiens, Harmonizome dataset HMDB Metabolites of Enzymes

Link: http://www.hmdb.ca/metabolites/HMDB11987
Set type: metabolite
Association: protein-metabolite associations by manual literature curation
Measurement: association by literature curation

Genes (39):
PIGK, GBA2, PIGN, GPAA1, B3GALT5, LBP, CD1C, PIGP, B3GNT5, PLEKHA8, PIGL, PIGU, PIGX, PIGF, PIGW, PIGS, CPTP, PIGO, PIGH, NPC2, PIGA, PIGQ, PIGG, CD1A, CD1E,
PIGB, GLTPD2, CD1B, PIGC, PIGM, PIGV, PIGT, GLTP, PIGZ, GM2A, PIGY, PLEKHA8P1, CD1D, GBGT1
